# TG(22:5(4Z,7Z,10Z,13Z,16Z)/20:3n6/22:5(7Z,10Z,13Z,16Z,19Z))

Organism: Homo sapiens
Source: Harmonizome dataset HMDB Metabolites of Enzymes
Set type: metabolite
Association: protein-metabolite associations by manual literature curation
Measurement: association by literature curation

Genes (34):
APOA1, APOA4, APOA5, APOB, APOC3, APOE, CD36, CEL, CES1, CETP, CPT1A, CPT1B, CPT2, DGAT1, DGAT2, LIPA, LIPC, LIPE, LIPF, LIPG, LPL, MGLL, MOGAT1, MOGAT2, MOGAT3,
MTTP, P4HB, PLB1, PNLIP, PNLIPRP1, PNLIPRP2, PNPLA3, PNPLA4, SLC27A1

Link: http://www.hmdb.ca/metabolites/HMDB55058
